meiotic DNA recombinase assembly
Arabidopsis thaliana, Gene Ontology annotations

During meiosis, the aggregation, arrangement and bonding together of strand exchange proteins (recombinases) to form higher order oligomers on single-stranded DNA.

Identifier: GO:0000707
Parent terms: is a DNA recombinase assembly; is a meiosis I cell cycle process
Aspect: biological process
Evidence codes: IBA biological aspect of ancestor

Genes annotated directly (1):
- RAD51C (RAS associated with diabetes protein 51C): involved in, IBA
